Organism: Mus musculus
Source: miEAA, GO Annotations indirect mature

microRNAs (15):
mmu-miR-1192 mmu-miR-124-3p mmu-miR-155-5p mmu-miR-181a-5p mmu-miR-1927 mmu-miR-1933-3p mmu-miR-210-3p mmu-miR-320-3p mmu-miR-3470a mmu-miR-3473c mmu-miR-3473d mmu-miR-484 mmu-miR-495-3p mmu-miR-532-3p mmu-miR-674-5p

microRNA set: leukocyte chemotaxis (GO:0030595)
